Leukemia_Ueno09_30genes_HighestUpRegulation3Days
Homo sapiens, GeneSigDB

Supplementary Table S1. Thirty genes showing the highest up-regulation at 3 days after PU.1 induction

Tissue: Leukemia
Study organism: Human
Platform: Illumina HumanWG 6 V1
Source paper: PMID 19749795, SuppTable11

Genes (22):
CCR7 FBXO32 GSN HCP5 HLA-F IFI27 IFI44 IFI44L IFIT1 IFIT2 IFITM1 IRF7 LAMP3 LY6E MX1 OASL PLEK RASSF4 SOCS1 TNFAIP2 TRIM22 TXNIP
